Organism: Rattus norvegicus
Source: Rat Genome Database disease ontology annotations
Evidence codes: ISO sequence orthology

Genes annotated directly (1):
- Six6 (SIX homeobox 6): ISO from OMIM

Disease: optic disc anomalies with retinal and/or macular dystrophy
A microphthalmia that has material basis in homozygous mutation in the SIX6 gene on chromosome 14q23.
Identifier: DOID:0080635
Synonyms: COLOBOMATOUS OPTIC DISC-MACULAR ATROPHY-CHORIORETINOPATHY SYNDROME; ODRMD; SIX6-RELATED CONDITION
Parent terms: is a autosomal recessive disease; is a microphthalmia
